# ETV7 (ETS variant transcription factor 7)

Organism: Homo sapiens
Source: ChEA3 tissue library, upper GI
Content: genes co-expressed with the factor in samples of this tissue

Co-expressed genes (300):
RAB28P3 UBE2NL IPO8P1 RP11-561N12.6 RP1-13D10.3 RAB28P2 CCDC188 ALDOAP1 RP11-745A24.1 RPL23AP73 SLC6A5 HNRNPA1P5 TIGD4 RP13-650G11.1 MFSD1P1 RP4-657E11.10 RPL37P3 FTH1P23 ATE1OSP FMC1-LUC7L2 RNF112 TSBP1 TAS2R12P NRBF2 DUSP8
AC241377.1 HNRNPA1P23 CCL25 DCDC2C C1orf226 RPL17P49 C6orf52 SETP21 AC005300.5 TOX2 CNBD1 NCKIPSD MT3 JAKMIP1 MTND1P9 STK32C SLC49A4 RP11-307E17.11 MAP1S FBLL1 CR769776.3 CR848007.5 KCNIP1 GNB1 ZKSCAN8P1
NACA3P ZDHHC16 HNRNPA1P6 PLPP7 VWC2L NUP210 BSPRY MTHFD2 EDC3 KLRG1 SLC9A8 PPP6C TFDP1 TIMM23 CTSF ADA PIGV YTHDF1 PLA2G4F XPO7 MTND1P8 FSTL5 SHMT2 LONP1 TPD52L1
MYRFL PNOC CACNA1I CSE1L PRORSD1P RP11-173M1.5 SLC5A7 LARP4P MEN1 PCK2 UBR5 CA10 RWDD4P2 UQCRC2 CAPN10 ITGB4 COL6A4P1 GTF2H4 SLC25A13 ULBP3 RP11-1134I14.2 ZNFX1 PLXNA2 PHOX2A RPE65
DISP3 ASTN1 CDC25B REEP1 ESPNL YWHAG SLC24A5 DNAJC5G GARS1 AC008065.1 DAMA-236L13.20 SESN2 EGFR TEDC1 TLX1 RP11-500M8.7 PAX7 RTN4R KDM1A COL17A1 LPCAT4 TFAP2C RP13-39P12.2 GEMIN8P4 GJA3
SLC25A5P5 VAX2 CDH13 KRT8P3 FSCN1 SRXN1 G3BP2 EGLN2 MINAR1 SCD POTEF SSTR5 ADGRG1 TIGD3 CAPN1 NLGN4Y KHSRP PSPHP1 HOXD11 OAS3 NEK2P4 ARF3 CCT3 MYOF SLC9A3P2
EIF3C PKDREJ ALX4 TMC3 KRT9 TSSK6 GAPDHP65 UNC13D ZNF331 PRRC2B KCNJ5-AS1 RP5-961K14.1 RP11-989E6.13 ABHD17AP4 SENP3-EIF4A1 HMX1 PPIAP9 RP11-262H14.5 MTX1LP EN1 SUMF2 FOXM1 HOXC13 PKM GUCY1A1
ELAPOR2 HDGF RPL23AP66 AL021546.6 C1QL4 PFN1 KCNAB2 EMX1 RP11-5P18.10 TAGLN2 INHA CCDC187 DEFB126 ADRA1B KCNMB2 ATP1A1 OSBPL7 ITGA3 PCNPP1 UCN2 BNIP3P11 AC018641.7 ZFHX2 GLT1D1 PADI3
CFL1 RP11-146E13.5 IRAK1 SNX10 DDX23 VOPP1 PSPH HOXD12 CCT5 WNT3A TEX19 XRCC6P2 FASN DUSP5P1 IDI2 CDH3 CS HOXC9 UBQLN4P1 ALG1L6P FAM53A KRT74 TVP23C-CDRT4 NONO AC004967.7
YWHAZP2 DBNDD1 KCNN4 G6PD RP11-841C19.1 DBIL5P2 RP11-108O10.8 TMEM250 RAG1 CCNE1 MYH9 KTI12 ISG15 DARS2 SAPCD2 CRYBB2 PDIA3 GTF2IP5 LY6E ZNF768 SRP9P1 RP11-540B6.2 AGRN LHX3 MYBL2
ITGA6 ANXA2P1 POM121 LMNA SH2D2A CYP2F2P KCNH4 VSTM5 HOXC10 KCNRG MMP14 KCTD16 GAPDHP25 CEP55 KLK14 MSN LGALS3BP OR7C2 TOMM34 VAV2 ACLY PLK1 ADAR RP11-603B24.2 HMGB1P41
OXCT2 PRPS1P2 GAPDHP38 HOXD13 H2BW1 ZBTB2 ARHGDIA RP11-571M6.15 KLK6 MUL1 IQCJ-SCHIP1 EEF1A1P16 GOT2 PRB3 NSUN2 FBXL16 USP32P3 EIF5A ATP2A2 ORC5 AL034550.1 SYCP1 CCDC71 ANXA8 SLC25A44
